# TG(18:1(9Z)/14:1(9Z)/20:2n6)

Organism: Homo sapiens
Source: Harmonizome dataset HMDB Metabolites of Enzymes
Set type: metabolite
Association: protein-metabolite associations by manual literature curation
Measurement: association by literature curation

Genes (34):
APOA1 APOA4 APOA5 APOB APOC3 APOE CD36 CEL CES1 CETP CPT1A CPT1B CPT2 DGAT1 DGAT2 LIPA LIPC LIPE LIPF LIPG LPL MGLL MOGAT1 MOGAT2 MOGAT3
MTTP P4HB PLB1 PNLIP PNLIPRP1 PNLIPRP2 PNPLA3 PNPLA4 SLC27A1

Link: http://www.hmdb.ca/metabolites/HMDB49848
